# Muenke syndrome

Organism: Homo sapiens
Source: Alliance of Genome Resources disease annotations
Evidence codes: IAGP association of genotype and phenotype; IEA electronic annotation

A craniosyntosis characterized by autosomal dominant inheritance, uni- or bicoronal synostosis, macrocephaly, midfacial hypoplasia, and developmental delay that has material basis in a pro250 to agr (P250R) heterozygous mutation in the FGFR3 gene on chromosome 4p16.3.

Associated genes (1):
- FGFR3 (fibroblast growth factor receptor 3): implicated, IAGP | implicated via orthology, IEA based on Fgfr3 (Mmu)

Identifier: DOID:0060703
Synonyms: FGFR3-associated coronal synostosis; FGFR3-related craniosynostosis; MNKES; Muenke nonsyndromic coronal craniosynostosis; syndrome of coronal craniosynostosis
Parent terms: is a autosomal dominant disease; is a syndrome; is a craniosynostosis
